Organism: Mus musculus
Source: Gene Ontology annotations
Aspect: molecular function
Evidence codes: IBA biological aspect of ancestor; IDA direct assay; IEA electronic annotation; IGI genetic interaction; IMP mutant phenotype; ISO sequence orthology; ISS sequence or structural similarity

Genes annotated directly (8):
- Ncstn (nicastrin): contributes to, IGI with Psen1 PMID:16371134; IGI with Aph1b PMID:16371134
- Sppl2c (signal peptide peptidase 2C): enables, IDA (occurs in spermatid; occurs in endoplasmic reticulum membrane) PMID:30733280; IDA PMID:30733281; IDA PMID:35960805; IEA; 1 more
- Sppl3 (signal peptide peptidase 3): enables, IEA; ISS; IBA; ISO
- Psen1 (presenilin 1): contributes to, IGI with Ncstn PMID:16371134; IGI with Aph1b PMID:16371134; IMP PMID:16371134 | enables, IDA PMID:19834068; IGI with Psen2 PMID:21206757; IEA; ISS; 2 more
- Sppl2b (signal peptide peptidase like 2B): enables, IBA; ISO
- H13 (histocompatibility 13): enables, IEA; ISS; IBA; ISO
- Sppl2a (signal peptide peptidase like 2A): enables, IEA; ISS; IBA; ISO
- Psen2 (presenilin 2): enables, IMP PMID:12684521; IDA PMID:19834068; IGI with Psen1 PMID:21206757; IMP PMID:21206757; 4 more

Shown not to apply (1):
- Sppl2b : enables, ISS

Complexes and other annotated entities (3):
- Gamma-secretase complex, Aph1a-Psen2 variant: enables, ISS
- Gamma-secretase complex, Aph1b-Psen2 variant: enables, ISS
- Gamma-secretase complex, Aph1b-Psen1 variant: enables, ISS

GO term: aspartic endopeptidase activity, intramembrane cleaving
Catalysis of the hydrolysis of nonterminal peptide bonds in a polypeptide chain, occurring within a membrane.
Identifier: GO:0042500
Parent terms: is a aspartic-type endopeptidase activity
